Organism: Homo sapiens
Source: miEAA, NPInter precursor

microRNAs (10):
- hsa-mir-29c
- hsa-mir-137
- hsa-mir-196a-2
- hsa-mir-98
- hsa-mir-24-1
- hsa-mir-448
- hsa-mir-6838
- hsa-mir-194-2
- hsa-mir-107
- hsa-mir-150

microRNA set: ATP13A3
